Organism: Mus musculus
Source: singleCellBase
Tissue: Retina

Markers, PMID 30797773 (4):
Cd14, Fcgr2b, Fcgr3, Itgam

Cell type: Myeloid cells, Retina
Papers: Convergent identification and interrogation of tumor-intrinsic factors that modulate cancer immunity
